# ZNF792 (zinc finger protein 792)

Organism: Homo sapiens
Source: ChEA3 tissue library, lymphatic
Content: genes co-expressed with the factor in samples of this tissue

Co-expressed genes (300):
LMBR1, PHACTR2, GNAT3, RP11-709A23.2, ITGB3, RPL12P24, RBM17P2, KBTBD11, MMRN1, SNRPBP1, AC090094.1, POFUT4, CRISP2, DOCK9, RELN, KIAA0513, UNGP3, SERAC1, RELL1, KLHL11, RNF152, FLT4, CYP2AC1P, AFAP1L1, PKHD1L1,
PPFIBP1, PIEZO2, CTNNB1, RAB43P1, ZNF697, ATP5PDP3, SH3BGRL2, SH3TC2, PAFAH1B2, TLL1, UTRN, MOV10L1, FZD4, EPHB4, ENTPD7, RP11-45M22.4, TNFRSF11A, SPTBN1, TFPI, VWF, RP11-861L17.2, CYP51A1P3, RP11-731D1.3, GALNT18, RPL35AP22,
RP5-972B16.2, RP11-162P23.2, KCNIP1, MID2, GIMAP8, THBS1, PTGFRN, HBP1, MFAP3, TIE1, CTC-470E21.1, AC013286.1, ST6GALNAC3, PTPRE, RP11-43P8.2, PDCL, TMEFF1, GCOM1, IL6ST, NUTF2P5, GNS, STON2, HEY1, B3GLCT, RP11-179D22.1,
RP11-21G15.1, AC073109.2, ARL4A, RP11-9G10.1, RP4-630J13.1, THSD7A, CYP26C1, PPEF2, RAPGEF2, ARRB1, NBAS, FZD9, ZNF112, ARHGAP29, SGSM1, NALCN, ZYG11B, TSPAN12, CNTNAP3, USP13, RBM17P3, TBC1D8, RP11-45H22.2, TMOD2, RPL17P17,
PDP1, MYH10, LRRC1, ATF6, ITGA2, GXYLT1P3, SHE, RP11-477L16.2, BX842568.4, HERC1, ABCG1, MARCHF3, GJA1, P4HA3, HSD3BP5, TXNDC5, FAT4, RP11-390P2.2, NRP2, ZBTB46, GRPEL2, PGM2L1, ABHD17B, AL137164.1, ANO2,
AC112198.1, CTB-159G17.4, FBXO39, AC127070.1, ATL3, MSMP, CHST7, NECTIN3, SPHK1, LAMA4, RP11-299L17.1, SACS, PLSCR4, SMYD2, CRK, KALRN, VAV3, ACVRL1, RP1-85D24.1, SEMA3A, AC005086.3, TCP11L2, CUBN, FAM174B, NFIB,
ATP6V1A, SULT1C4, GARRE1, TAL1, CALCRL, AC109631.1, GCNT2P1, MRC1, CPD, RP11-560O20.1, PALD1, LONRF3, YES1, EDNRB, SLURP1, SNRPGP12, TEK, AC003080.4, DLL4, RP11-430H12.2, CADPS2, KLHL4, SCARF1, RP5-1166A24.1, RP11-745A24.1,
PTCHD4, RP11-386M24.5, RPL34P21, CH17-296N19.1, IPO11, CCDC71L, RP11-419L20.2, TCAF1P1, PREX2, ZBTB34, BACE2, RP11-280O24.3, CCNJ, EFNA5, RP11-554D15.2, ZNF521, FABP5P4, TRPC6, RPS6KA2, LIMS3, PROX1, ABCA4, UBE2CP3, HECTD1, GFOD2,
RP1-106C24.1, DENND11, RP11-731D1.1, LNX2, KCTD12, PCDHGB4, SPTAN1, YY1P1, NOX4, DDI1, AC096921.2, ANGPT2, HSPD1P16, C12orf71, RP11-235P11.1, CEMIP2, RP11-1029M24.4, RP11-428O23.1, CARD6, TCF4, ATE1, DOCK4, PDE8A, RP11-403D15.1, NDUFB4P2,
RP11-32A1.2, RP11-64K10.1, BTBD7, COL4A1, ZFX, NUTF2P3, MACF1, AKT3, BCR, FAM171B, RP11-1060J15.5, ZMYM1, YAP1P2, KCTD20, RNF133, BCAT1, TLR4, LYVE1, AC104650.1, SDHCP1, GMCL1P2, LSM11, KDR, QRICH2, YPEL2,
SLC1A6, AC008264.4, CR769776.3, AC093724.2, TBC1D16, RP11-713H12.2, CYP1A1, CDKL1, ARHGEF12, TGFBRAP1, APELA, PLD1, ZNF71, RP11-292B8.2, ID1, PECAM1, CTD-2372A4.1, AKR1E2, SEC23A, RP11-293K19.1, RP11-274E6.1, C3orf70, CYCSP26, SMU1, ALDH1A1,
NDUFA9P1, RP11-592H6.3, RP11-320P11.1, GSTM3P2, CNTNAP3B, LRCH2, ZXDA, RPL7L1P12, SLC5A4, SEC22C, AC006499.6, OR13G1, LIN7C, SLC2A3P2, H4C16, CH17-8C20.4, RASGRF2, USP25, PGAP4, ZNF805, ZSWIM1, RPS14P8, CTDSPL, FAM106DP, AGPS
